Organism: Homo sapiens
Source: DSigDB
Evidence: ChEMBL activity

Targets (2):
- CYP2D6 (cytochrome P450 family 2 subfamily D member 6 (gene/pseudogene)): AC50 63.1 nM; AC50 15.85 nM; Potency 15.8 nM; Potency 63.1 nM
- CYP3A4 (cytochrome P450 family 3 subfamily A member 4): AC50 1000.0 nM; AC50 1995.26 nM; Potency 1995.3 nM; Potency 1000.0 nM

Compound: proadifen
